microRNA set: CACNA1B
Species: Homo sapiens
Database: miEAA, miRTarBase mature

microRNAs (24):
- hsa-miR-3186-3p
- hsa-miR-8072
- hsa-miR-499b-3p
- hsa-miR-1304-5p
- hsa-miR-25-5p
- hsa-miR-4689
- hsa-miR-8485
- hsa-miR-335-5p
- hsa-miR-1224-5p
- hsa-miR-1914-5p
- hsa-miR-6844
- hsa-miR-5739
- hsa-miR-377-3p
- hsa-miR-4784
- hsa-miR-3960
- hsa-miR-499a-3p
- hsa-miR-3915
- hsa-miR-542-3p
- hsa-miR-15b-3p
- hsa-miR-4504
- hsa-miR-3150b-3p
- hsa-miR-642a-3p
- hsa-miR-6858-5p
- hsa-miR-642b-3p
